Organism: Sus scrofa
Source: Gene Ontology annotations
Aspect: biological process
Evidence codes: IEA electronic annotation

Genes annotated directly (3):
- PLAA (phospholipase A2 activating protein): involved in, IEA
- CEP63 (centrosomal protein 63): involved in, IEA
- GPS2 (G protein pathway suppressor 2): involved in, IEA

GO term: negative regulation of protein K63-linked ubiquitination
Any process that stops, prevents or reduces the frequency, rate or extent of protein K63-linked ubiquitination.
Identifier: GO:1900045
Synonyms: down regulation of protein K63-linked polyubiquitination; down-regulation of protein K63-linked polyubiquitination; downregulation of protein K63-linked polyubiquitination; inhibition of protein K63-linked polyubiquitination; negative regulation of protein K63-linked polyubiquitination
Parent terms: is a regulation of protein K63-linked ubiquitination; is a negative regulation of protein polyubiquitination
Regulates: negatively regulates protein K63-linked ubiquitination
